TG(20:4(5Z,8Z,11Z,14Z)/22:4(7Z,10Z,13Z,16Z)/22:5(7Z,10Z,13Z,16Z,19Z))
Homo sapiens, Harmonizome dataset HMDB Metabolites of Enzymes

Link: http://www.hmdb.ca/metabolites/HMDB54251
Set type: metabolite
Association: protein-metabolite associations by manual literature curation
Measurement: association by literature curation

Genes (34):
- APOA1 (apolipoprotein A1)
- APOA4 (apolipoprotein A4)
- APOA5 (apolipoprotein A5)
- APOB (apolipoprotein B)
- APOC3 (apolipoprotein C3)
- APOE (apolipoprotein E)
- CD36 (CD36 molecule (CD36 blood group))
- CEL (carboxyl ester lipase)
- CES1 (carboxylesterase 1)
- CETP (cholesteryl ester transfer protein)
- CPT1A (carnitine palmitoyltransferase 1A)
- CPT1B (carnitine palmitoyltransferase 1B)
- CPT2 (carnitine palmitoyltransferase 2)
- DGAT1 (diacylglycerol O-acyltransferase 1)
- DGAT2 (diacylglycerol O-acyltransferase 2)
- LIPA (lipase A, lysosomal acid type)
- LIPC (lipase C, hepatic type)
- LIPE (lipase E, hormone sensitive type)
- LIPF (lipase F, gastric type)
- LIPG (lipase G, endothelial type)
- LPL (lipoprotein lipase)
- MGLL (monoglyceride lipase)
- MOGAT1 (monoacylglycerol O-acyltransferase 1)
- MOGAT2 (monoacylglycerol O-acyltransferase 2)
- MOGAT3 (monoacylglycerol O-acyltransferase 3)
- MTTP (microsomal triglyceride transfer protein)
- P4HB (prolyl 4-hydroxylase subunit beta)
- PLB1 (phospholipase B1)
- PNLIP (pancreatic lipase)
- PNLIPRP1 (pancreatic lipase related protein 1)
- PNLIPRP2 (pancreatic lipase related protein 2 (gene/pseudogene))
- PNPLA3 (patatin like domain 3, 1-acylglycerol-3-phosphate O-acyltransferase)
- PNPLA4 (patatin like domain 4, phospholipase and triacylglycerol lipase)
- SLC27A1 (solute carrier family 27 member 1)
